# PeBoW complex (GO:0070545)

Organism: Homo sapiens
Source: miEAA, GO Annotations indirect mature

microRNAs (62):
hsa-let-7e-5p, hsa-miR-1228-3p, hsa-miR-1234-3p, hsa-miR-124-3p, hsa-miR-125a-3p, hsa-miR-125b-1-3p, hsa-miR-1277-5p, hsa-miR-1302, hsa-miR-1304-3p, hsa-miR-150-5p, hsa-miR-190a-3p, hsa-miR-193b-3p, hsa-miR-196a-3p, hsa-miR-1976, hsa-miR-2682-3p, hsa-miR-296-3p, hsa-miR-30a-5p, hsa-miR-3122, hsa-miR-3135a, hsa-miR-324-5p, hsa-miR-3613-3p, hsa-miR-3615, hsa-miR-3649, hsa-miR-371a-5p, hsa-miR-371b-5p,
hsa-miR-373-5p, hsa-miR-378a-5p, hsa-miR-3913-5p, hsa-miR-3934-5p, hsa-miR-4279, hsa-miR-4298, hsa-miR-4432, hsa-miR-451b, hsa-miR-4696, hsa-miR-4722-3p, hsa-miR-4731-5p, hsa-miR-4793-3p, hsa-miR-5001-3p, hsa-miR-5011-5p, hsa-miR-508-5p, hsa-miR-5589-5p, hsa-miR-616-5p, hsa-miR-640, hsa-miR-6499-3p, hsa-miR-6501-3p, hsa-miR-6512-3p, hsa-miR-6720-5p, hsa-miR-6727-3p, hsa-miR-6747-3p, hsa-miR-6778-3p,
hsa-miR-6781-3p, hsa-miR-6787-3p, hsa-miR-6790-3p, hsa-miR-6814-5p, hsa-miR-6821-3p, hsa-miR-6849-3p, hsa-miR-7107-5p, hsa-miR-764, hsa-miR-766-3p, hsa-miR-7703, hsa-miR-890, hsa-miR-891a-3p
